Organism: Mus musculus
Source: MSigDB 2026.2.Mm, Mammalian Phenotype Ontology

Members (111):
- Abraxas1 (BRCA1 A complex subunit)
- Abraxas2 (BRISC complex subunit)
- Aicda (activation-induced cytidine deaminase)
- Anxa7 (annexin A7)
- Asz1 (ankyrin repeat, SAM and basic leucine zipper domain containing 1)
- Atad5 (ATPase family, AAA domain containing 5)
- Atm (ataxia telangiectasia mutated)
- Atr (ataxia telangiectasia and Rad3 related)
- Aurka (aurora kinase A)
- Blm (Bloom syndrome, RecQ like helicase)
- Brca1 (breast cancer 1, early onset)
- Brca2 (breast cancer 2, early onset)
- Brip1 (BRCA1 interacting protein C-terminal helicase 1)
- Bub1 (BUB1, mitotic checkpoint serine/threonine kinase)
- Bub1b (BUB1B, mitotic checkpoint serine/threonine kinase)
- Ccp110 (centriolar coiled coil protein 110)
- Cda (cytidine deaminase)
- Cdk12 (cyclin dependent kinase 12)
- Cep135 (centrosomal protein 135)
- Chfr (checkpoint with forkhead and ring finger domains)
- Col1a1 (collagen, type I, alpha 1)
- Cops5 (COP9 signalosome subunit 5)
- Cpap (centrosome assembly and centriole elongation protein)
- Ctc1 (CTS telomere maintenance complex component 1)
- Dclre1c (DNA cross-link repair 1C)
- Dis3 (DIS3 homolog, exosome endoribonuclease and 3'-5' exoribonuclease)
- Dna2 (DNA replication helicase/nuclease 2)
- Eef1a2 (eukaryotic translation elongation factor 1 alpha 2)
- Ercc6l (excision repair cross-complementing rodent repair deficiency complementation group 6 like)
- Exo1 (exonuclease 1)
- Fanca (Fanconi anemia, complementation group A)
- Fancc (Fanconi anemia, complementation group C)
- Fancg (Fanconi anemia, complementation group G)
- Fanci (Fanconi anemia, complementation group I)
- Fen1 (flap structure specific endonuclease 1)
- Foxn1 (forkhead box N1)
- Fus (fused in sarcoma)
- H2ax (H2A.X variant histone)
- Hmgb1 (high mobility group box 1)
- Hnrnpr (heterogeneous nuclear ribonucleoprotein R)
- Hus1 (HUS1 checkpoint clamp component)
- Klf14 (Kruppel-like transcription factor 14)
- Krt18 (keratin 18)
- Lats2 (large tumor suppressor 2)
- Lig1 (ligase I, DNA, ATP-dependent)
- Lig4 (ligase IV, DNA, ATP-dependent)
- Lrguk (leucine-rich repeats and guanylate kinase domain containing)
- Mad2l1 (MAD2 mitotic arrest deficient-like 1)
- Map9 (microtubule-associated protein 9)
- Mbd1 (methyl-CpG binding domain protein 1)
- Mcm2 (minichromosome maintenance complex component 2)
- Mcm3 (minichromosome maintenance complex component 3)
- Mcm4 (minichromosome maintenance complex component 4)
- Mcm6 (minichromosome maintenance complex component 6)
- Mcm7 (minichromosome maintenance complex component 7)
- Mcm8 (minichromosome maintenance 8 homologous recombination repair factor)
- Mcm9 (minichromosome maintenance 9 homologous recombination repair factor)
- Mcph1 (microcephaly, primary autosomal recessive 1)
- Mdc1 (mediator of DNA damage checkpoint 1)
- Met (met proto-oncogene, receptor tyrosine kinase)
- Mir155 (microRNA 155)
- Mre11a (MRE11A homolog A, double strand break repair nuclease)
- Mus81 (MUS81 structure-specific endonuclease subunit)
- Myc (Myc proto-oncogene, bHLH transcription factor)
- Nabp2 (nucleic acid binding protein 2)
- Nbn (nibrin)
- Neil2 (nei like 2 (E. coli))
- Nek7 (NIMA (never in mitosis gene a)-related expressed kinase 7)
- Nhej1 (non-homologous end joining factor 1)
- Npm1 (nucleophosmin 1)
- Oga (O-GlcNAcase)
- Parp1 (poly (ADP-ribose) polymerase family, member 1)
- Parp2 (poly (ADP-ribose) polymerase family, member 2)
- Pinx1 (PIN2/TERF1 interacting, telomerase inhibitor 1)
- Pms2 (PMS1 homolog2, mismatch repair system component)
- Polb (polymerase (DNA directed), beta)
- Pold3 (polymerase (DNA-directed), delta 3, accessory subunit)
- Pole4 (polymerase (DNA-directed), epsilon 4 (p12 subunit))
- Polq (polymerase (DNA directed), theta)
- Rad18 (RAD18 E3 ubiquitin protein ligase)
- Rag1 (recombination activating 1)
- Recql (RecQ protein-like)
- Recql4 (RecQ protein-like 4)
- Rev3l (REV3 like, DNA directed polymerase zeta catalytic subunit)
- Rnf168 (ring finger protein 168)
- Rnf8 (ring finger protein 8)
- Rpa1 (replication protein A1)
- Sgo1 (shugoshin 1)
- Sirt6 (sirtuin 6)
- Slx1b (structure-specific endonuclease subunit SLX1B)
- Slx4 (SLX4 structure-specific endonuclease subunit)
- Smc1a (structural maintenance of chromosomes 1A)
- Sprtn (SprT-like N-terminal domain)
- Tbc1d10a (TBC1 domain family, member 10a)
- Tdrd3 (tudor domain containing 3)
- Terc (telomerase RNA component)
- Tert (telomerase reverse transcriptase)
- Trp53 (transformation related protein 53)
- Trp53bp1 (transformation related protein 53 binding protein 1)
- Trp63 (transformation related protein 63)
- Tyr (tyrosinase)
- Uimc1 (ubiquitin interaction motif containing 1)
- Usp1 (ubiquitin specific peptidase 1)
- Usp24 (ubiquitin specific peptidase 24)
- Usp28 (ubiquitin specific peptidase 28)
- Usp44 (ubiquitin specific peptidase 44)
- Vcpip1 (valosin containing protein (p97)/p47 complex interacting protein 1)
- Xrcc2 (X-ray repair complementing 2)
- Xrcc4 (X-ray repair complementing 4)
- Xrcc5 (X-ray repair complementing 5)
- Zscan5b (zinc finger and SCAN domain containing 5B)

Gene set: MP_ABNORMAL_CHROMOSOME_STABILITY
anomaly in the probability that whole chromosomes or pieces of chromosomes are gained or lost during cell division, resulting in an imbalance in the number of chromosomes per cell (aneuploidy) and an reduced rate of loss of heterozygosity
Exact source: MP:0010094
